Disease: childhood absence epilepsy
Species: Rattus norvegicus
Database: Alliance of Genome Resources disease annotations
Description: A childhood electroclinical syndrome that is characterized by brief and frequent absence seizures in children with age of onset between four and ten years.
Identifier: DOID:1825
Synonyms: akinetic petit mal; atonic absence seizure; atypical absence epilepsy; childhood absence epilepsies; minor epilepsies; Minor Epilepsy
Parent terms: is a childhood electroclinical syndrome
Evidence codes: IAGP association of genotype and phenotype; IEA electronic annotation; IEP expression pattern; IMP mutant phenotype

Associated genes (14):
- Cacng2 (calcium voltage-gated channel auxiliary subunit gamma 2): marker, IEP PMID:18556211
- Gabrg2 (gamma-aminobutyric acid type A receptor subunit gamma 2): implicated via orthology, IEA based on GABRG2 (Hsa)
- Gabrb3 (gamma-aminobutyric acid type A receptor subunit beta 3): implicated via orthology, IEA based on GABRB3 (Hsa)
- Hcn1 (hyperpolarization-activated cyclic nucleotide-gated potassium channel 1): implicated, IAGP PMID:3104669 | marker, IEP PMID:15182313
- Mmp9 (matrix metallopeptidase 9): marker, IEP PMID:20303372
- Cacna1a (calcium voltage-gated channel subunit alpha1 A): implicated, IAGP PMID:17196942; IAGP (Cacna1a<gry>) PMID:17196942
- Slc2a1 (solute carrier family 2 member 1): implicated via orthology, IEA based on SLC2A1 (Hsa)
- Grik1 (glutamate ionotropic receptor kainate type subunit 1): implicated via orthology, IEA based on GRIK1 (Hsa)
- Glud1 (glutamate dehydrogenase 1): marker, IEP PMID:10975907
- Lgi4 (leucine-rich repeat LGI family, member 4): implicated via orthology, IEA based on LGI4 (Hsa)
- Gabra1 (gamma-aminobutyric acid type A receptor subunit alpha 1): implicated via orthology, IEA based on GABRA1 (Hsa)
- Htr7 (5-hydroxytryptamine receptor 7): implicated, IMP PMID:15050708
- Cacna1h (calcium voltage-gated channel subunit alpha1 H): implicated via orthology, IEA based on CACNA1H (Hsa)
- Cacng3 (calcium voltage-gated channel auxiliary subunit gamma 3): implicated via orthology, IEA based on CACNG3 (Hsa)
